ICD10:L0
Homo sapiens, DISEASES (Jensen lab), knowledge channel; confidence from 1 to 5

Genes annotated directly (1):
- ITPKC (inositol-trisphosphate 3-kinase C): confidence 5, MedlinePlus
